Transcription factor: ESRRA (estrogen related receptor alpha)
Species: Homo sapiens
Database: ChEA3 tissue library, heart
Content: genes co-expressed with the factor in samples of this tissue

Co-expressed genes (300):
ECSIT, MCRIP2, ACADS, HDAC11, CPTP, ECH1, PPP1R3F, CLTB, TLE5, MRPL41, MAF1, PPP1R12C, NDUFB2, PRADC1, DUSP26, CYC1, FXR2, RHOD, IFRD2, CCDC107, TFEB, FBXW5, TCAP, RILP, NDUFB7,
MRPL34, ANKRD9, AURKAIP1, NDUFA13, ARHGEF10L, UBL4A, PLPP7, HSPA12B, BCL7B, DBNDD2, KANK3, ITPK1, INSYN1, CIAO2B, MAP1LC3A, ACADVL, FBXW4, TNFSF12, FBXO31, MARCHF2, NDUFS8, DCXR, HACL2, MRPL12, PWWP2B,
HSF1, CHCHD10, PERM1, NR1H2, CDK2AP2, MRPS24, COX14, SIRT2, TMEM204, THEM6, PTGES2, ARHGAP27, COX6A2, ZNF524, COMTD1, COX4I1, COX5B, TRIM54, GUCD1, MIR1199, PSMB10, PACSIN3, SLC6A8, SH2D3C, MAP3K10,
TAFAZZIN, SPR, CCND3, CIAO3, ATG4D, CAV3, HMOX2, SLC25A42, GMPR, NDUFA8, PDK2, NDUFB11, TMEM109, GCAT, A4GALT, ZNF358, ETFB, TMEM205, GATB, DOK7, TNNI3, C3orf18, NDUFB10, ZNF768, SSNA1,
EEF1A2, GYPC, TMEM120A, COQ8A, S100A1, PNPLA2, MACROD1, MZT2B, ST3GAL4, CHADL, DEXI, MAPKAPK2, S1PR4, ATP5MC1, GTPBP6, ABI3, TUFM, TOM1, RASGRP2, ENTPD6, CBX7, MSRB2, MRPL53, DHRS4L2, IPO13,
MIGA2, PTGDS, AIFM2, FLOT1, MUL1, PMVK, TWF2, PLEKHM2, TXNRD2, DMPK, NENF, CLEC3B, SLX9, RAMP1, MRPL38, HAX1, COX8A, SLC25A11, LYNX1, RSAD1, POMGNT1, PAM16, GALNT18, MZT2A, ECHS1,
RPS19BP1, RPP25L, SUN2, TTC38, ATP5F1D, DMAC2, KLF15, NAPRT, SCN1B, MOCS1, ACO2, UBE2QL1, KIF1C, DNAJC4, HPCAL1, AIP, C14orf180, SPG7, CRAT, FASTK, CTSH, SHARPIN, MAPKAPK3, TUSC2, TOMM40L,
NDUFA3, ITGA7, MRPL24, PIM3, AVPR2, COX6B1, GPT, LDHD, TP53I13, KCNJ11, AGPAT2, TACO1, BSG, GTF3A, PROB1, NR0B2, SLC25A4, USF2, NDUFB8, EGFL7, PLEKHF1, IL15RA, B3GALT4, SOX18, TCF15,
PTP4A3, FAM3A, HSPB8, ULK3, THRA, LAMTOR5, NUDT8, NDUFB9, MICOS10, SRPK3, POMC, SELENOW, LSM10, SLC27A1, NDUFS3, SYNDIG1, PXMP2, MRPS11, EEFSEC, CASKIN2, FXYD1, COQ9, SUCLG1, CISD3, BCS1L,
CRYAB, SMDT1, NDUFA11, ZBTB47, COX5A, CMC4, NAXE, VEGFB, MYH14, NINJ1, CPT1B, NHERF2, MTFR1L, ACSS1, CHRD, NDUFAB1, NDRG4, PGP, SURF1, MRPL33, GSN, SGCA, NDUFV1, BAD, DOHH,
CSDC2, IFI27, NALF2, RAMP3, FES, AGT, BORCS6, CKM, GIMAP1-GIMAP5, POLR2J, SLC4A3, HIP1R, DNAJA3, ACOT2, FBRSL1, OGDH, SHISA8, SLC12A7, CLUH, WDTC1, PYCR2, TINAGL1, FUNDC2, RILPL1, NDUFA1,
ZNF541, ENDOG, ESAM, PHF1, C1orf115, LRRC20, SPSB3, ANXA11, NDUFB6, ANAPC16, SLC66A2, TIMM44, FBXL15, GADD45GIP1, G0S2, NME3, CHST7, UQCRQ, CH507-9B2.3, MICOS13, SLC26A9, CRIP2, EPN2, JMJD6, ZNF865
